Sox10 (SRY (sex determining region Y)-box 10)
Mus musculus, TFLink, small- and large-scale evidence

Targets (1374):
Klhl9, 2810408A11Rik, Aip, Sec61bl, Cs, Slc25a13, Zbtb6, Nus1, Pcid2, Pakap, Gdap2, Rpl36, Tbc1d13, Ncam1, Kansl1, Zfand2a, Alg8, Rragc, Btaf1, Ubiad1, Fmnl3, Dnajc19, Dclk1, Rapgef1, Rasl2-9,
Ing1, Tfrc, Rps15, Jmjd4, Smarcd1, Crem, Sh3gl1, Mogat1, Nsun3, Pus7, Unc5a, Rbm26, Sdad1, Trmt2a, Xpnpep3, Samhd1, Rsf1, Espn, Snap47, Nab2, Egr1, Hddc3, Kmt5c, Srpra, Lrrc41,
Ap4m1, Rnps1, Speg, C2cd2, Taf10, B3galt5, Tbc1d31, Zfp882, Myl12b, Syt9, Map7d1, Serinc1, Mtmr14, Myh14, Tmem39b, Rxrb, Wdsub1, Fbxw17, Fads1, Scaf8, Pds5a, Abhd3, Slc33a1, Galnt10, Uspl1,
Srp68, Adck5, Zranb1, Fancc, Polr3b, Ptgds, Nek4, Ccng2, Fam8a1, Ddx46, Tmem68, Nuf2, Rbbp6, Cep95, Dcaf10, Eif4a1, Rabep1, Uqcrh, Dguok, Lyset, Tmem97, Inhca, Zfp518a, Rpia, Rbms1,
Ube2m, Tdp1, Zmiz1, Rnaseh1, Akt2, Zdhhc5, Olig2, Rpl11, Coro1c, Zbtb38, Cep120, Sphk2, Trip4, Eps15, Txnip, Nelfa, Eno2, Spring1, H4c1, Nvl, Nfia, Rab34, Zfas1, Abcd3, Rpl18,
Rab7, Coq7, Vps29, Hnrnpf, Cul5, Ube2f, Rdx, Dnaaf19, Emc1, Faah, Ppm1f, Mrpl1, Fcho2, Itgav, Mcm7, Atp5f1d, Rasal1, Drap1, Terf2, Trap1, Napepld, Ninl, Eif3b, Hapln4, Hps3,
Mff, Tmem248, Mmadhc, Tmc6, Rere, Fryl, Psmg4, Eps8, Hnrnpul1, Tnfaip3, Oxsm, Shld1, Calm1, Rpl7a, Kcnab1, Polr2a, Maf, Aup1, Tedc1, Zc3h11a, Msh6, Kmt2a, Snrpb, Ctso, Gm20390,
Rpl21, Nr2c2, Atraid, Shoc2, Sat1, Appl2, Spa17, Tm9sf1, Htra2, Ttc23, Flrt3, Alkbh2, Fbxo46, Picalm, Snx17, Slc22a23, Yif1b, Rps29, Kctd15, Msh3, Utp15, 1810010H24Rik, Caprin2, Ipo7, Spry2,
Dcakd, Avpi1, Sf3a3, Mtmr2, Mettl9, Acbd4, Mrpl19, Rbm34, Cdc20, Fbxo7, Rnf185, Hprt1, Ing5, Tfeb, Col16a1, Kif5b, Ubap2l, Eloa, Zbed3, Vps36, Sdhaf2, Mrpl40, Ighmbp2, Mrgpre, Ddx11,
Man1a, Rpl13, Anapc1, Zfp703, Ywhaq, Mical3, Helq, Arl6ip4, Ets1, Dffa, Akirin2, Gm7008, Lmna, Mapk6, Ctnna3, Arid1a, Dstyk, Nfat5, Kat2a, Srxn1, C2, Rpp38, Serpinh1, Cep83, Slc6a17,
Sys1, Mrpl44, Esyt2, Rpn2, Ssx2ip, Smurf1, Uggt1, Pcbp4, Disp3, Arhgef19, Fam227b, Prdm4, Carmil1, Tpgs2, Cnot10, Inca1, Ehmt2, Ncbp3, Sbno2, Cfap52, Wdfy1, Chd2, Cpsf1, Tinagl1, Alkbh3,
Cmc1, Dsn1, Col15a1, Ctdspl2, Ptpa, Dynlrb1, Raver1, Mrps16, Apmap, Cant1, Dhh, Tnip2, 4930503B20Rik, Lrrc59, Xylt1, Faf1, Ctsl, Zbtb40, Trpm7, Gpatch8, Dhx30, Tmem127, Hspa9, Marveld1, Pbx1,
Ferry3, Nhlrc2, Ccdc85b, Rap1b, Kif15, Slc25a22, Frs3, Atxn2, Cp, Fosl2, Grk5, Rbm19, Josd1, Ccar1, Syvn1, Nup188, Frmd6, Sav1, Pik3ca, Ak6, Mblac2, Ctnnd1, Mlph, Rtkn, Tbc1d7,
Pabir1, Snrpd3, Anln, Vhl, Rabggta, Socs3, Srcap, Xtbd1, Ndufaf1, Pop7, Ippk, Sorcs2, Sphk1, Cstad, Calm2, Ddx1, Hnrnpa2b1, Uggt2, Dhfr, Oxld1, Pcyt1a, Angel1, Adam12, Tmem242, Bsg,
Zbtb26, Csnk1d, Naa25, Zcchc4, Hira, Fbxo30, Med4, Ankrd13c, Phf7, Egln2, Cfap298, 4930558K02Rik, Klf13, Rpl17, Heatr6, Tnfaip6, Rbm38, Bltp3a, Cpt2, Gfm1, Myt1, Ncbp2as2, Nfx1, Ptov1, Ncbp2,
Tirap, Ak9, Ube2k, Tmem101, Zfp36l2, Psmc3, Mllt3, Pik3r4, Fiz1, Poldip2, Exosc3, Ube2j2, Mpc2, Sos1, Hnrnpu, Dync1li2, Pex3, Wbp4, Eid1, Det1, Brd2, Slc25a4, Cox7a2, Taf1d, Mthfr,
Foxn2, Cdkn2a, Slc35b2, Tmem256, Sptlc1, Prkch, Gstcd, Gsta5, Zbtb21, Ankrd40, Casq2, Dym, Spry1, Tomm20, Mcm8, Capn2, Fnip2, Atl2, Lamp1, Gucd1, Unc5b, Snx18, Bicd1, Ndufs7, Cmc4,
Rps27l, Cic, Ggt7, Siae, Mrps2, AW554918, Dusp12, Saal1, Aga, Ogdhl, Hexim2, Gas7, Mien1, Pnck, Ddx39b, Zfp263, Afg3l1, Slc25a32, Etnk1, Tmem222, Smc5, Luc7l3, Zfc3h1, Prkacb, Pfn1,
Taok1, Senp8, Celf2, Cnpy4, Klhl10, Atxn3, Ddit3, Etfa, Thrap3, Ddx20, Hs1bp3, Mrpl20, Snx5, Hipk3, Ints10, Deptor, Ankrd24, Elp2, Mdn1, Clk2, Nsmce4a, Ccdc137, Rcc1, Zdhhc3, Eef1akmt2,
Gtf3c5, Cenpu, Mageb3, Ift80, Fasn, Bhlhe40, Eif3g, Clint1, Akt3, Pum2, Camk2n1, Rnft2, Ilk, Limch1, Tor1aip2, Ptpn21, Casc3, Ndufs6, Dpp8, Tcerg1, Lrch3, Ciao1, Slc15a4, Tmem214, Trdmt1,
Extl1, Rock1, Yars2, Bclaf3, Rrp8, Pkd1, Cenps, Psmd14, Tcea2, Prkcz, Adrm1, Atg12, Dnajc1, Inka1, Nt5c, Tex2, Bltp1, C2cd5, Suds3, Ulk2, Gapvd1, Rad17, Cd63, Itgb1bp1, Polr3e,
Bscl2, Ppm1l, Gjb2, Fem1b, Smc4, Tut4, Ccno, Slc35a1, Cep128, Zbtb8os, Rpl22, Tas1r1, Cops9, Tgfa, Rcor1, Sh2b3, Rbm6, Ddias, Ptprf, Chn2, Adam11, Eif2b4, Rab31, Hbs1l, B4galt7,
Kdm5b, Nlgn2, Myl12a, Eme1, Sncb, Rgl2, Fam20c, Noc2l, Tchp, Gpr19, Sbno1, Hnrnpl, Tle3, H2az1, Pemt, Acss2, Slc9a1, Slc35h1, Zkscan1, Cdc37, Mto1, Denr, Dclre1a, Cdc50a, Tpx2,
Ddx50, P4ha1, Polr3g, Rbm5, P4hb, Akap11, Cbl, Myl9, Slc4a1ap, Myo10, Prr12, Slc6a6, Obi1, Lrrc8a, Nhlrc3, Rab7b, Pds5b, Actb, Ezr, Taf4b, Mrpl39, Wrap53, Wipf2, Efcab7, Rin2,
Fignl1, Mul1, Drd1, Anapc2, Riox2, Tab3, Rbm45, Mpz, Ccna2, Tgfbr2, Nipsnap2, Ythdc1, Zfp770, Wac, Gm20458, Erlin2, Gtf2a1, Atg2b, Washc1, Trp53inp1, Vdac2, Rhobtb3, Nmnat1, Fbxo36, Tox4,
Prcc, Neurl4, Taf9, Egr2, Tspan4, Pgam1, Zmym1, Rad1, Fibp, Zbtb9, Atxn2l, Nup153, Ggnbp1, Siah2, Me1, Rassf3, Qrich1, Dolk, St3gal4, Agtrap, Clcn6, Taf6, Cry1, Psma6, 2310057M21Rik,
Atxn7l2, Med6, Mgme1, Peli1, Map2k5, Fgd4, Eftud2, Ube2v1, Srd5a3, Cox19, Mtf2, Etfbkmt, Uhrf2, Gga2, Cbarp, Zfr, Fam53b, Tbc1d4, Ube2i, Rabgap1, Tnfaip8, Plin3, Vti1b, Zc3h6, Saraf,
Gorasp2, Ubn2, Trpv4, Hsd17b12, Zfp36l1, Mindy3, Crebzf, Ubash3b, Ndufb7, Pggt1b, Ctsc, Thap1, Tle1, Zfp507, Hes5, Yy2, Abcc5, Mrpl12, Exd1, Tsc1, Pafah2, Bbs2, Lrrc8c, Susd6, Dusp5,
Angel2, Ndufs1, Pten, Fbxl7, Miga1, Fra10ac1, Ap3s1, Ropn1l, Dmd, Wdr75, Tyr, Slc6a9, Idh1, Atp5mc3, Rbm18, Atp6v1b2, Mrpl3, Sik2, Rnf145, Zscan12, Gemin5, Dnajc24, Wdr26, Shf, Med26,
Sumf1, Ark2n, C1d, Mtg1, Chchd6, Snai2, Banf1, Rpl26, Chmp3, Abhd18, Wdr3, Psmg1, Ube3d, Cnih4, Klhl18, Romo1, Hemk2, Grwd1, Cdkn2c, Pold3, Cdk4, Rad50, Psmd3, Ccdc83, Ranbp1,
Alg1, Rab23, Topbp1, Rbbp8, Prpf3, Setd1a, Uchl5, Klhl21, Nol9, Kank4, Med13, Cmtm5, Nfkbia, Zfp607b, Lman1, Ppia, Cdiptos, Trim41, Itgb3bp, Meis2, Mfn2, Tmem268, Nck1, Tmed2, Asf1a,
Skic8, Fam149b, Gpatch3, Pcna, Champ1, Junb, Slc7a8, Lrp6, Pip5k1c, Ppdpf, Moap1, Sepsecs, Ca6, Col11a2, Ddx47, Hps4, Sc5d, Exd2, Ddr1, Plekha8, Proser1, Dnajb6, Comtd1, Thap2, Fam204a,
Vmn1r4, Dct, Lmnb1, Fpgt, Pcbp2, Trib1, Cks2, Rps19, Sspn, Hsp90aa1, Telo2, Bicdl1, Repin1, Trmt6, Fzd1, Amotl2, Zfp637, Mrto4, Qtrt1, Fbxo33, Pip4p1, Cul2, Hspe1, Gne, Rps17,
Bzw1, Naf1, Dennd1a, Shb, Fdx2, Ccnh, Tada1, Arl8a, Pgrmc2, Efcab9, Aamdc, Rad9b, Gosr2, Dnai2, Slc5a6, Hoxb5, Arhgef17, Mdm2, Inpp1, Commd2, Mtcp1, Dglucy, Psmd2, Tjap1, Mreg,
Brwd1, Pabpc1, Dpy19l4, Faxc, Polg, Gm20661, Zfp282, Rnf6, Oaf, Ccdc107, Tyw1, Rfc4, E130114P18Rik, Uap1l1, Usp47, L1cam, Vgll3, Ier3, Nipa2, Cacng2, Zfp217, Gm10797, Glrx5, Zfp809, Hes1,
Eif5b, Nectin3, Pde1b, Rps14, Cpsf3, Xpo7, Slc8b1, Mcam, Fbxo5, Sgip1, Ctbp2, Adam10, Glrx3, Usp2, Laptm4a, Cxxc4, Yy1, Itgb1, Yeats4, Mrpl43, Rad51ap1, Ric1, Bbs5, Zfp868, Gjb1,
Nt5c3b, Pcolce2, Ccdc120, Agfg1, Edem1, Nfic, Gas2l3, Pgls, Bnc2, Snx13, Sucla2, Raf1, Ints12, Dus1l, Snx12, Tmbim4, Rlf, Sema6a, Mat2a, Rnf44, Smim8, Ugp2, Khdrbs1, Gins4, Zfp24,
Ints14, Wdr1, 2210016L21Rik, Senp6, Atg16l1, Grcc10, Ro60, Kmt5b, Psen1, Wtap, Oga, Resf1, Cul4a, Sigmar1, Sde2, Pde12, Emc3, Snrpb2, U2surp, Wdr31, Atrnl1, Eif1ad, Ipo13, Vps72, Nde1,
Fbxw8, Kat6b, Eif2b3, Tipin, Slc25a46, Aasdh, Smarce1, Dok5, Mid1ip1, Vps26c, Rplp0, Tpm3, Atp1a1, Ndrg2, Etv6, Traf2, Prkab2, Gmfb, Arhgef2, Ggnbp2, Srp19, Scaf11, Anxa2, Atp7a, Dcaf6,
Eef1b2, Cdk5rap1, Ddost, Acot2, Ccser2, Them4, Prdm11, Pim3, Mtmr10, Btg1, Coa8, Cdc42se2, Nup205, Traip, Man1a2, Nhlrc1, Isy1, Cherp, Septin7, Tgs1, Osgin2, Mroh8, Fxyd3, Iscu, Mysm1,
Apod, Usp14, Mtmr6, Tmem258, Cul4b, Apoe, Dync2i1, Sh3glb1, Chp1, Syne2, Cct8, Dgkq, Vangl2, Arsb, Cbx5, Rbpj, Bnip3, Acox2, Rab5if, Usf2, Sae1, Mbtps2, Zfp933, Tbp, Fpgs,
Vma12, Sart3, Elmo2, Fgfr2, Eif3f, Ecd, Brix1, Nudt8, Ppp1r21, Sem1, Smn1, Slc39a7, Anp32a, Rnf187, Ttc17, Gabpb1, Supt7l, Gtf2h2, Grpel2, Lama4, Fam90a1b, Lrriq3, Szt2, Ccz1, Diaph1,
Slc30a9, Cdipt, Nr4a1, Ppp1cc, Pigg, Mrps10, Serf2, Ago2, Dact1, Abcb9, Naa35, Ints6, Cdh19, Zeb2, Rasal2, Slmap, Agtpbp1, Pitpnc1, Cenpw, Cdc42bpb, Plcg2, Pdcd2, Mterf1b, Zfp27, Gpr155,
Ap1ar, Slbp, Fbxw2, Fen1, Ccdc88c, Abca14, Megf10, Elf1, Ndufs2, Gas2l1, Mrnip, Gipc1, Nae1, Tmsb10, Smarcc2, Abr, Vps13d, Ccdc88a, Zranb2, Zkscan8, Frs2, Ckap2l, Calm3, Dhx16, Zc3h18,
Ppp3ca, Copg2, Cdon, Dcaf13, Cacybp, Kdm2b, Brcc3, Arsg, Rsbn1, Zbed6, Sh3bp5, Mcm3ap, Nup54, Ctdsp1, Zfp617, Dcun1d3, Ssbp3, Klhl17, Elac2, Tnfrsf19, Alcam, Zfp560, Med22, Kctd5, Bmf,
Slc39a14, Anxa11, Slc38a2, Pcdh7, Txnl1, Cnbd2, Med8, Ubr4, Hdgf, Aff1, Ilf2, Mfsd8, Taco1, Usp12, Mrpl27, 1110004F10Rik, Chmp4b, Krcc1, Ret, Sec22b, Bhlhe41, Slc35a3, Prcp, Pigc, Vgll4,
Bms1, Prdx1, Stx8, Mrpl21, Usp43, Ptma, Ran, Sgpl1, Efcab11, Cdc23, Azi2, Mcoln1, Ate1, Ubqln1, Rhoc, Kif21a, Lrrc8d, Srrt, Wnk1, R3hcc1l, Mrps23, Eif4e2, Vac14, Ssna1, Cldn12,
Exosc4, Ep400, Eef1akmt3, 4930523C07Rik, Bloc1s5, Cops8, Ficd, Acy1, Ifrd1, Rps20, Bcl2, Zfp995, Nck2, Uba7, 1700064H15Rik, Sufu, Btbd19, Cep72, Btbd7, Lasp1, Lyrm1, Ppp4r3b, Septin9, Dnttip2, Aatk,
Slx9, Rad54l2, Fermt2, Dnajc5, Stk10, Tob2, Sod2, Mcrip1, Sema6d, Adamts10, Gskip, Tor1aip1, Entpd2, Nemp1, Slc38a3, Ppp5c, Cacna1a, Psmd6, Arhgef7, Cast, Mylk3, Sirt6, Smndc1, Rbm15, Rnf146,
Birc6, St13, Ankrd13a, Fam168a, Rapgef2, Rbl1, Klc1, Fbxl18, Commd10, Scyl3, Tmf1, Xylt2, Snrpa1, Mrps33, Kdm5a, Adamtsl2, Twnk, Arl8b, Fig4, Exosc7, Gas1, Apoo, Pgap4, Decr1, Cryl1,
Pxylp1, Aloxe3, Pdia6, Bap1, Tenm4, Mtmr9, Lamtor5, Bag5, Lzic, Mettl1, Sf3b4, Kdm1a, Fancd2, Rnpc3, Met, Snx21, Aurkaip1, Fkbp9, Trip12, Mrrf, Paqr6, Bod1l, Sema3b, Dnlz, Znfx1,
Pcyt1b, C2cd4d, Slc39a6, Ext2, Polr3a, Top1mt, Mterf3, Slc20a1, Pdcd5, Tpt1, Hint3, Pan3, Garre1, Gtf2i, Emc4, Hspd1, Lamtor3, Hmgb1, Sgms1, Zfp335, Adgrl3, Snrpd1, Amdhd2, Tbl1x, Sf1,
Srrm3, Kif9, Rab2b, Rps3a1, Kifc1, Rbbp4, Pa2g4, Tnpo3, Mrpl45, Atxn7l3, Tram1, Mbnl1, Dtwd1, Atg101, Smad7, Rbsn, Serbp1, Tsfm, Mitf, Tent2, Rab32, Hdac10, Tatdn2, Camk2d, Nfs1,
Nop56, Zfp9, Shroom4, Cipc, Ablim3, Nagpa, Kif2c, Ermp1, Rnf141, Dut, Kif23, Wdr70, Tomm6, Zcchc9, Prdm15, Ube2g1, Nmd3, Pcbp1, Agk, Sox5, G3bp2, Ahcyl1, Psmb1, Trmu, Nme1,
Mrpl35, Vps18, Dyrk1b, Vps37b, Sh2b1, Inip, Traf7, Cnp, Dhx15, H3c2, Hmgn2, Ndufv2, Mrps18c, Ankra2, Uqcc6, Arid1b, Zfp524, Txndc9, Ext1, Nop2, Rmp64, Ranbp2, Thoc2, Fam117b
